TFAP2A (transcription factor AP-2 alpha) (part 4 of 4)
Homo sapiens, TFLink, small- and large-scale evidence

Targets, continued:
SIGIRR, SIGLEC1, SIGLEC10, SIGMAR1, SIK2, SIK3, SIKE1, SIL1, SIM1, SIM2, SIN3B, SINHCAF, SIPA1, SIPA1L1, SIPA1L2, SIPA1L3, SIRAL1, SIRAL2, SIRPA, SIRT1, SIRT2, SIRT3, SIRT5, SIRT6, SIRT7,
SIVA1, SIX1, SIX2, SIX4, SIX5, SKA1, SKA2, SKA3, SKAP2, SKI, SKIC2, SKIC3, SKIC8, SKIDA1, SKIL, SKP2, SLA, SLAIN1, SLAIN2, SLAMF8, SLBP, SLC10A3, SLC10A7, SLC11A1, SLC11A2,
SLC12A1, SLC12A2, SLC12A4, SLC12A5, SLC12A6, SLC12A7, SLC12A8, SLC12A9, SLC13A3, SLC13A4, SLC13A5, SLC14A1, SLC14A2, SLC15A3, SLC15A4, SLC16A1, SLC16A10, SLC16A11, SLC16A12, SLC16A13, SLC16A14, SLC16A2, SLC16A3, SLC16A4, SLC16A5,
SLC16A6, SLC16A7, SLC16A8, SLC17A6, SLC17A7, SLC18A3, SLC19A1, SLC19A2, SLC19A3, SLC1A2, SLC1A3, SLC1A4, SLC1A5, SLC1A6, SLC20A1, SLC20A2, SLC22A11, SLC22A15, SLC22A16, SLC22A17, SLC22A2, SLC22A23, SLC22A3, SLC22A31, SLC22A4,
SLC22A5, SLC22A6, SLC22A8, SLC23A2, SLC23A3, SLC24A1, SLC24A3, SLC24A4, SLC25A1, SLC25A10, SLC25A11, SLC25A12, SLC25A13, SLC25A14, SLC25A15, SLC25A16, SLC25A19, SLC25A20, SLC25A21, SLC25A22, SLC25A23, SLC25A24, SLC25A25, SLC25A26, SLC25A28,
SLC25A29, SLC25A30, SLC25A32, SLC25A33, SLC25A34, SLC25A35, SLC25A36, SLC25A37, SLC25A38, SLC25A39, SLC25A4, SLC25A42, SLC25A43, SLC25A45, SLC25A48, SLC25A5, SLC25A51, SLC25A6, SLC26A1, SLC26A11, SLC26A2, SLC26A5, SLC26A6, SLC26A8, SLC27A1,
SLC27A2, SLC27A3, SLC27A4, SLC27A5, SLC27A6, SLC29A1, SLC29A2, SLC29A3, SLC29A4, SLC2A1, SLC2A10, SLC2A11, SLC2A13, SLC2A3, SLC2A4, SLC2A4RG, SLC2A6, SLC2A8, SLC2A9, SLC30A1, SLC30A10, SLC30A2, SLC30A3, SLC30A4, SLC30A5,
SLC30A6, SLC30A7, SLC30A9, SLC31A2, SLC32A1, SLC33A1, SLC33A2, SLC34A1, SLC34A2, SLC35A1, SLC35A3, SLC35A4, SLC35A5, SLC35B1, SLC35B2, SLC35B3, SLC35B4, SLC35C1, SLC35D1, SLC35D2, SLC35D4, SLC35E1, SLC35E2A, SLC35E2B, SLC35E3,
SLC35E4, SLC35F2, SLC35F3, SLC35F5, SLC35F6, SLC35G1, SLC35G2, SLC35G6, SLC35H1, SLC36A1, SLC36A3, SLC36A4, SLC37A1, SLC37A2, SLC37A3, SLC38A10, SLC38A11, SLC38A12, SLC38A2, SLC38A3, SLC38A4, SLC38A6, SLC38A7, SLC38A9, SLC39A1,
SLC39A10, SLC39A11, SLC39A13, SLC39A14, SLC39A3, SLC39A4, SLC39A6, SLC39A7, SLC39A8, SLC39A9, SLC3A2, SLC40A1, SLC41A1, SLC41A2, SLC41A3, SLC43A1, SLC43A2, SLC43A3, SLC44A1, SLC44A2, SLC44A3, SLC44A4, SLC45A1, SLC45A4, SLC46A1,
SLC46A2, SLC46A3, SLC47A1, SLC47A2, SLC48A1, SLC49A3, SLC49A4, SLC4A1, SLC4A10, SLC4A1AP, SLC4A2, SLC4A4, SLC4A7, SLC4A8, SLC50A1, SLC51A, SLC51B, SLC52A2, SLC52A3, SLC5A2, SLC5A3, SLC5A5, SLC5A6, SLC5A9, SLC60A1,
SLC61A1, SLC66A1, SLC66A2, SLC66A3, SLC67A1, SLC67A1-AS, SLC67A2, SLC68A1, SLC6A11, SLC6A12, SLC6A14, SLC6A15, SLC6A19, SLC6A2, SLC6A3, SLC6A4, SLC6A6, SLC6A7, SLC6A8, SLC6A9, SLC71A1, SLC71A2, SLC71A3P, SLC75A1, SLC7A10,
SLC7A11, SLC7A2, SLC7A4, SLC7A6, SLC7A6OS, SLC7A7, SLC7A8, SLC7A9, SLC8A1, SLC8A2, SLC8A3, SLC8B1, SLC9A1, SLC9A2, SLC9A4, SLC9A5, SLC9A6, SLC9A8, SLC9C1, SLC9D1, SLCO1A2, SLCO2A1, SLCO2B1, SLCO3A1, SLCO4A1,
SLCO4C1, SLCO5A1, SLF1, SLF2, SLFN12, SLFN13, SLIRP, SLIRP-OT1, SLIT1, SLIT2, SLIT3, SLITRK2, SLITRK3, SLITRK4, SLITRK5, SLITRK6, SLK, SLMAP, SLN, SLPI, SLTM, SLU7, SLURP1, SLX4, SLX4IP,
SLX9, SMAD1, SMAD2, SMAD3, SMAD4, SMAD5, SMAD6, SMAD7, SMAD9, SMAGP, SMAP1, SMAP2, SMARCA1, SMARCA2, SMARCA4, SMARCA5, SMARCAD1, SMARCAL1, SMARCB1, SMARCC1, SMARCC2, SMARCD1, SMARCD2, SMARCD3, SMARCE1,
SMC1A, SMC1B, SMC2, SMC3, SMC4, SMC6, SMCHD1, SMCO4, SMCR8, SMDT1, SMG1, SMG5, SMG6, SMG7, SMG8, SMG9, SMIM1, SMIM10L1, SMIM10L2A, SMIM10L2B, SMIM12, SMIM13, SMIM14, SMIM19, SMIM20,
SMIM24, SMIM26, SMIM32, SMIM35, SMIM7, SMKR1, SMO, SMOC1, SMOC2, SMOX, SMPD1, SMPD2, SMPD3, SMPD4, SMPDL3A, SMS, SMTN, SMTNL2, SMU1, SMURF1, SMURF2, SMYD3, SMYD4, SMYD5, SNAI1,
SNAI2, SNAP23, SNAP25, SNAP29, SNAP47, SNAP91, SNAPC1, SNAPC2, SNAPC3, SNAPC4, SNAPC5, SNAPIN, SNCA, SNCAIP, SNCB, SND1, SNED1, SNF8, SNN, SNORC, SNPH, SNRK, SNRNP200, SNRNP25, SNRNP35,
SNRNP40, SNRNP70, SNRPA, SNRPA1, SNRPB, SNRPB2, SNRPC, SNRPD1, SNRPD2, SNRPD3, SNRPE, SNRPF, SNRPN, SNTA1, SNTB1, SNTB2, SNTG1, SNTG2, SNUPN, SNURF, SNW1, SNX1, SNX10, SNX11, SNX12,
SNX13, SNX14, SNX15, SNX16, SNX17, SNX18, SNX19, SNX2, SNX21, SNX22, SNX24, SNX25, SNX27, SNX3, SNX30, SNX31, SNX32, SNX33, SNX4, SNX5, SNX6, SNX7, SNX8, SNX9, SOAT1,
SOBP, SOCS1, SOCS2, SOCS3, SOCS4, SOCS5, SOCS6, SOCS7, SOD1, SOD2, SOHLH2, SON, SORBS1, SORBS2, SORBS3, SORCS1, SORCS2, SORL1, SORT1, SOS1, SOS2, SOWAHB, SOWAHC, SOWAHD, SOX1,
SOX10, SOX11, SOX12, SOX13, SOX15, SOX18, SOX2, SOX21, SOX5, SOX6, SOX7, SOX8, SP1, SP110, SP140, SP2, SP3, SP4, SP5, SP6, SP7, SPA17, SPACA3, SPACA5, SPACA6,
SPACA9, SPAG1, SPAG16, SPAG17, SPAG4, SPAG5, SPAG7, SPAG8, SPAG9, SPARC, SPARCL1, SPART, SPATA1, SPATA12, SPATA13, SPATA17, SPATA18, SPATA2, SPATA20, SPATA22, SPATA24, SPATA2L, SPATA31E1, SPATA31G1, SPATA32,
SPATA33, SPATA4, SPATA6, SPATA7, SPATA8, SPATC1, SPATS2, SPATS2L, SPC24, SPC25, SPCS1, SPCS2, SPDL1, SPDYA, SPDYC, SPECC1, SPECC1L, SPEF1, SPEF2, SPEG, SPEM1, SPEN, SPESP1, SPG11, SPG21,
SPG7, SPHK1, SPHK2, SPIB, SPICE1, SPIDR, SPIN1, SPIN2A, SPIN3, SPINDOC, SPINK4, SPINT1, SPINT2, SPIRE1, SPIRE2, SPMAP2L, SPMIP10, SPMIP4, SPMIP5, SPMIP8, SPN, SPNS1, SPNS2, SPO11, SPOCD1,
SPOCK1, SPOCK2, SPON1, SPON2, SPOP, SPOPL, SPOUT1, SPP1, SPPL2A, SPPL2B, SPPL3, SPR, SPRED1, SPRED2, SPRED3, SPRING, SPRR1B, SPRTN, SPRY1, SPRY2, SPRY4, SPRYD3, SPRYD4, SPRYD7, SPSB1,
SPSB2, SPSB3, SPSB4, SPTAN1, SPTB, SPTBN1, SPTBN2, SPTBN4, SPTSSA, SPTSSB, SPTY2D1, SPX, SQLE, SQOR, SQSTM1, SRA1, SRBD1, SRC, SRCAP, SRCIN1, SRD5A1, SRD5A3, SREBF1, SREBF2, SREK1,
SREK1IP1, SRF, SRFBP1, SRGAP1, SRGAP2, SRGAP3, SRI, SRM, SRMS, SRP14, SRP54, SRP68, SRP72, SRP9, SRPK1, SRPK2, SRPK3, SRPRA, SRPRB, SRPX, SRPX2, SRRD, SRRM1, SRRM2, SRRM3,
SRRM4, SRRM5, SRRT, SRSF1, SRSF10, SRSF11, SRSF12, SRSF2, SRSF3, SRSF4, SRSF5, SRSF7, SRSF9, SS18L1, SS18L2, SSB, SSBP1, SSBP2, SSBP3, SSBP4, SSC4D, SSC5D, SSH1, SSH2, SSH3,
SSNA1, SSPN, SSPOP, SSR1, SSR2, SSR3, SSR4, SSTR2, SSTR3, SSTR5, SSU72, SSUH2, SSX2IP, ST13, ST18, ST20, ST3GAL1, ST3GAL2, ST3GAL3, ST3GAL4, ST3GAL5, ST6GAL1, ST6GAL2, ST6GALNAC1, ST6GALNAC2,
ST6GALNAC3, ST6GALNAC4, ST6GALNAC6, ST7, ST7L, ST8SIA1, ST8SIA2, ST8SIA4, ST8SIA5, ST8SIA6, STAB1, STAB2, STAC, STAC2, STAG1, STAG2, STAG3, STAM, STAM2, STAMBPL1, STAP2, STARD10, STARD13, STARD3, STARD3NL,
STARD4, STARD5, STARD6, STARD7, STARD8, STARD9, STAT1, STAT2, STAT3, STAT5A, STAT5B, STAT6, STAU1, STAU2, STC1, STC2, STEAP1, STEAP2, STEAP3, STEEP1, STIL, STIM1, STIM2, STIP1, STK10,
STK11, STK11IP, STK16, STK17A, STK17B, STK24, STK25, STK26, STK3, STK32A, STK32B, STK32C, STK33, STK35, STK36, STK38L, STK4, STK40, STKLD1, STMN1, STMN3, STMN4, STMP1, STN1, STOM,
STOML1, STOML2, STON1, STON2, STOX1, STOX2, STPG1, STPG3, STRA6, STRADA, STRADB, STRAP, STRBP, STRIP1, STRIP2, STRN, STRN4, STS, STT3A, STT3B, STUB1, STUM, STX10, STX11, STX12,
STX16, STX16-NPEPL1, STX17, STX18, STX1A, STX1B, STX2, STX3, STX4, STX5, STX6, STX7, STX8, STXBP1, STXBP2, STXBP3, STXBP5, STXBP5L, STXBP6, STYX, STYXL1, STYXL2, SUB1, SUCLA2, SUCLG1,
SUCLG2, SUCO, SUDS3, SUFU, SUGCT, SUGP1, SUGP2, SUGT1, SULF1, SULF2, SULT1A1, SULT1A2, SULT1C2, SULT1E1, SULT2B1, SULT6B1, SUMF1, SUMF2, SUMO1, SUMO3, SUN1, SUN2, SUN3, SUPT16H, SUPT20H,
SUPT3H, SUPT4H1, SUPT5H, SUPT6H, SUPT7L, SURF1, SURF2, SURF4, SURF6, SUSD1, SUSD2, SUSD3, SUSD4, SUSD6, SUV39H1, SUV39H2, SVBP, SVIL, SVIP, SVOP, SVOPL, SWI5, SWSAP1, SWT1, SYAP1,
SYBU, SYCE2, SYCE3, SYCP2, SYCP2L, SYDE1, SYDE2, SYF2, SYK, SYMPK, SYN1, SYN2, SYN3, SYNC, SYNCRIP, SYNDIG1, SYNDIG1L, SYNE1, SYNE2, SYNE3, SYNE4, SYNGAP1, SYNGR1, SYNGR2, SYNGR3,
SYNGR4, SYNJ1, SYNJ2, SYNJ2BP, SYNJ2BP-COX16, SYNM, SYNPO, SYNPO2, SYNPR, SYNRG, SYP, SYPL1, SYS1, SYS1-DBNDD2, SYT1, SYT11, SYT12, SYT13, SYT14, SYT16, SYT17, SYT2, SYT5, SYT6, SYT7,
SYT8, SYT9, SYTL1, SYTL2, SYTL3, SYTL4, SYVN1, SZRD1, SZT2, TAB1, TAB2, TAB3, TAC1, TAC4, TACC1, TACC2, TACC3, TACO1, TACR1, TACR3, TADA1, TADA2B, TADA3, TAF10, TAF11,
TAF12, TAF13, TAF15, TAF1A, TAF1B, TAF1C, TAF1D, TAF2, TAF3, TAF4, TAF4B, TAF5, TAF5L, TAF6L, TAF7, TAF8, TAF9, TAF9B, TAFA2, TAFA3, TAFA4, TAFA5, TAFAZZIN, TAGLN, TAGLN2,
TAGLN3, TAL2, TALDO1, TAMALIN, TAMM41, TANC1, TANGO2, TANK, TAOK1, TAOK2, TAOK3, TAP1, TAPBPL, TAPT1, TARBP2, TARS1, TARS2, TARS3, TAS1R1, TAS1R3, TAS2R14, TASOR, TASOR2, TASP1, TAT,
TATDN1, TATDN2, TATDN3, TAX1BP1, TAX1BP3, TBC1D1, TBC1D10A, TBC1D10B, TBC1D10C, TBC1D12, TBC1D13, TBC1D14, TBC1D15, TBC1D16, TBC1D17, TBC1D19, TBC1D2, TBC1D22A, TBC1D22B, TBC1D23, TBC1D24, TBC1D25, TBC1D2B, TBC1D30, TBC1D31,
TBC1D32, TBC1D4, TBC1D5, TBC1D7, TBC1D8, TBC1D8B, TBC1D9, TBC1D9B, TBCA, TBCB, TBCC, TBCCD1, TBCD, TBCE, TBK1, TBKBP1, TBL1X, TBL1XR1, TBL2, TBL3, TBP, TBPL1, TBPL2, TBR1, TBX1,
TBX10, TBX15, TBX2, TBX20, TBX21, TBX22, TBX3, TBX4, TBX5, TBX6, TBXA2R, TBXAS1, TC2N, TCAF1, TCAIM, TCEA1, TCEA2, TCEA3, TCERG1, TCERG1L, TCF12, TCF15, TCF20, TCF24, TCF25,
TCF3, TCF4, TCF7, TCF7L1, TCF7L2, TCFL5, TCHHL1, TCHP, TCIRG1, TCL1A, TCN2, TCP1, TCP11L1, TCP11L2, TCTA, TCTN1, TCTN2, TCTN3, TDG, TDH, TDP1, TDP2, TDRD10, TDRD12, TDRD5,
TDRD7, TDRD9, TDRKH, TDRP, TEAD1, TEAD2, TEAD3, TEAD4, TEC, TECPR1, TECPR2, TECR, TECTB, TEDC1, TEDC2, TEF, TEFM, TEKT1, TEKT2, TEKT3, TEKT4, TEKTIP1, TELO2, TEN1, TENM3,
TENM4, TENT2, TENT4A, TENT4B, TENT5A, TENT5B, TENT5C, TEP1, TEPSIN, TERF1, TERF2, TERF2IP, TERT, TES, TESC, TESK1, TESK2, TESMIN, TET1, TET2, TET3, TEX10, TEX14, TEX2, TEX22,
TEX26, TEX261, TEX264, TEX29, TEX30, TEX38, TEX44, TEX47, TEX48, TEX53, TEX55, TEX9, TFAM, TFAP2A, TFAP2C, TFAP4, TFB2M, TFCP2, TFDP1, TFDP2, TFE3, TFEB, TFF1, TFF3, TFG,
TFIP11, TFPI, TFPI2, TFPT, TFR2, TFRC, TG, TGDS, TGFA, TGFB1, TGFB1I1, TGFB2, TGFB3, TGFBI, TGFBR1, TGFBR2, TGFBR3L, TGFBRAP1, TGIF1, TGIF2, TGIF2-RAB5IF, TGM1, TGM2, TGM4, TGOLN2,
TGS1, TH, THADA, THAP1, THAP11, THAP12, THAP2, THAP3, THAP4, THAP5, THAP6, THAP7, THAP8, THBD, THBS1, THBS2, THBS3, THBS4, THEM4, THEM6, THG1L, THNSL1, THOC1, THOC5, THOC6,
THOC7, THOP1, THPO, THRAP3, THRB, THSD1, THSD4, THSD7A, THSD7B, THSD8, THTPA, THUMPD1, THUMPD2, THUMPD3, THY1, THYN1, TIA1, TIAL1, TIAM1, TIAM2, TICAM1, TICAM2, TICRR, TIFA, TIFAB,
TIGD1, TIGD2, TIGD3, TIGD5, TIGD6, TIGD7, TIMCC, TIMELESS, TIMM10B, TIMM13, TIMM17B, TIMM21, TIMM22, TIMM29, TIMM44, TIMM50, TIMM8B, TIMM9, TIMMDC1, TIMP1, TIMP2, TIMP3, TINAGL1, TINCR, TINF2,
TIPARP, TIPE1, TIPE2, TIPE3, TIPIN, TIPRL, TIRAP, TJAP1, TJP1, TJP2, TJP3, TK1, TK2, TKFC, TKT, TLCD1, TLCD2, TLCD3A, TLCD3B, TLCD4, TLCD4-RWDD3, TLCD5, TLDC2, TLE1, TLE2,
TLE3, TLE4, TLE5, TLE6, TLK1, TLK2, TLL1, TLL2, TLN1, TLN2, TLNRD1, TLR5, TLR9, TLX1, TLX2, TM2D1, TM2D2, TM2D3, TM4SF1, TM4SF4, TM6SF1, TM7SF2, TM7SF3, TM9SF1, TM9SF2,
TM9SF3, TMA16, TMA7, TMBIM1, TMBIM4, TMBIM6, TMC1, TMC2, TMC4, TMC5, TMC6, TMC7, TMC8, TMCC1, TMCC2, TMCC3, TMCO1, TMCO2, TMCO4, TMCO6, TMED1, TMED10, TMED2, TMED3, TMED4,
TMED5, TMED7, TMED8, TMED9, TMEFF1, TMEFF2, TMEM101, TMEM102, TMEM105, TMEM106A, TMEM106B, TMEM106C, TMEM107, TMEM108, TMEM109, TMEM11, TMEM114, TMEM115, TMEM116, TMEM117, TMEM119, TMEM120A, TMEM120B, TMEM121, TMEM121B,
TMEM123, TMEM126A, TMEM126B, TMEM127, TMEM128, TMEM129, TMEM130, TMEM131, TMEM131L, TMEM132A, TMEM132B, TMEM132C, TMEM132E, TMEM134, TMEM135, TMEM138, TMEM139, TMEM141, TMEM143, TMEM145, TMEM147, TMEM14A, TMEM14B, TMEM14C, TMEM150A,
TMEM150C, TMEM151B, TMEM154, TMEM158, TMEM160, TMEM161A, TMEM161B, TMEM163, TMEM164, TMEM165, TMEM167A, TMEM167B, TMEM168, TMEM169, TMEM17, TMEM170A, TMEM170B, TMEM175, TMEM176A, TMEM177, TMEM178A, TMEM179, TMEM179B, TMEM18, TMEM181,
TMEM182, TMEM183A, TMEM184A, TMEM184B, TMEM184C, TMEM185A, TMEM185B, TMEM186, TMEM187, TMEM190, TMEM191B, TMEM198, TMEM200A, TMEM200B, TMEM201, TMEM205, TMEM208, TMEM209, TMEM210, TMEM216, TMEM217, TMEM218, TMEM219, TMEM220, TMEM221,
TMEM222, TMEM223, TMEM225B, TMEM229A, TMEM229B, TMEM230, TMEM231, TMEM232, TMEM234, TMEM237, TMEM238L, TMEM240, TMEM242, TMEM243, TMEM245, TMEM248, TMEM25, TMEM250, TMEM254, TMEM255B, TMEM256, TMEM256-PLSCR3, TMEM258, TMEM259, TMEM26,
TMEM263, TMEM266, TMEM267, TMEM268, TMEM270, TMEM271, TMEM272, TMEM273, TMEM33, TMEM35B, TMEM37, TMEM38A, TMEM38B, TMEM39A, TMEM39B, TMEM40, TMEM41A, TMEM41B, TMEM42, TMEM43, TMEM44, TMEM45A, TMEM45B, TMEM47, TMEM50B,
TMEM51, TMEM52, TMEM52B, TMEM53, TMEM54, TMEM59L, TMEM60, TMEM61, TMEM62, TMEM63A, TMEM63B, TMEM64, TMEM65, TMEM67, TMEM68, TMEM69, TMEM71, TMEM72, TMEM74B, TMEM79, TMEM80, TMEM82, TMEM86A, TMEM87A, TMEM87B,
TMEM88, TMEM8B, TMEM9, TMEM91, TMEM92, TMEM94, TMEM97, TMEM98, TMEM9B, TMIE, TMIGD3, TMLHE, TMOD2, TMPO, TMPPE, TMPRSS11F, TMPRSS12, TMPRSS13, TMPRSS2, TMPRSS3, TMPRSS4, TMPRSS5, TMPRSS6, TMSB10, TMSB15A,
TMSB15B, TMSB4X, TMT1A, TMTC1, TMTC2, TMTC3, TMTC4, TMUB1, TMUB2, TMX1, TMX2, TMX3, TMX4, TNC, TNF, TNFAIP1, TNFAIP2, TNFAIP3, TNFAIP8, TNFRSF10B, TNFRSF10C, TNFRSF10D, TNFRSF11A, TNFRSF11B, TNFRSF12A,
TNFRSF13C, TNFRSF14, TNFRSF18, TNFRSF19, TNFRSF1A, TNFRSF21, TNFRSF25, TNFRSF9, TNFSF13, TNFSF13B, TNFSF9, TNIK, TNIP1, TNIP2, TNK1, TNK2, TNKS, TNKS2, TNNC1, TNNC2, TNNI2, TNNI3, TNNT1, TNNT2, TNNT3,
TNPO1, TNPO2, TNPO3, TNRC18, TNRC6A, TNRC6C, TNS1, TNS2, TNS3, TNS4, TNXB, TOB1, TOB2, TOE1, TOGARAM1, TOGARAM2, TOLLIP, TOM1L1, TOM1L2, TOMM20, TOMM20L, TOMM22, TOMM34, TOMM40, TOMM40L,
TOMM5, TOMM6, TOMM7, TOMM70, TONSL, TOP1, TOP1MT, TOP2A, TOP2B, TOP3A, TOP3B, TOP6BL, TOPORS, TOR1A, TOR1AIP1, TOR1B, TOR2A, TOR3A, TOR4A, TOX, TOX2, TOX3, TOX4, TP53, TP53BP1,
TP53BP2, TP53I11, TP53I13, TP53I3, TP53INP1, TP53INP2, TP53RK, TP53TG5, TP73, TPBGL, TPCN2, TPD52, TPD52L1, TPD52L2, TPGS1, TPGS2, TPH1, TPH2, TPI1, TPK1, TPM1, TPM2, TPM3, TPM4, TPMT,
TPO, TPP1, TPP2, TPPP, TPPP3, TPR, TPRA1, TPRG1, TPRG1L, TPRN, TPRX1, TPSD1, TPSG1, TPST1, TPST2, TPT1, TPX2, TRA2A, TRA2B, TRABD, TRABD2A, TRABD2B, TRADD, TRAF1, TRAF2,
TRAF3, TRAF3IP2, TRAF3IP3, TRAF4, TRAF6, TRAF7, TRAFD1, TRAIP, TRAJ25, TRAJ26, TRAJ27, TRAJ3, TRAJ32, TRAJ35, TRAJ49, TRAJ7, TRAK1, TRAK2, TRAM1, TRAM2, TRAP1, TRAPPC1, TRAPPC10, TRAPPC11, TRAPPC12,
TRAPPC13, TRAPPC14, TRAPPC2, TRAPPC2B, TRAPPC2L, TRAPPC3, TRAPPC3L, TRAPPC4, TRAPPC5, TRAPPC9, TRAV38-1, TRBV27, TRBV30, TRBV5-1, TRBV6-7, TRDC, TRDJ1, TRDMT1, TREML1, TREML4, TRERF1, TREX1, TREX2, TRGJP, TRGV1,
TRGV2, TRGV9, TRHDE, TRIAP1, TRIB1, TRIB2, TRIB3, TRIL, TRIM11, TRIM13, TRIM14, TRIM15, TRIM17, TRIM2, TRIM23, TRIM24, TRIM25, TRIM26, TRIM27, TRIM28, TRIM29, TRIM3, TRIM31, TRIM32, TRIM33,
TRIM35, TRIM36, TRIM37, TRIM39, TRIM4, TRIM40, TRIM41, TRIM44, TRIM45, TRIM46, TRIM47, TRIM52, TRIM55, TRIM56, TRIM59, TRIM6, TRIM6-TRIM34, TRIM61, TRIM62, TRIM65, TRIM67, TRIM68, TRIM71, TRIM8, TRIM9,
TRIML2, TRIO, TRIOBP, TRIP10, TRIP11, TRIP12, TRIP13, TRIP4, TRIP6, TRIQK, TRIR, TRIT1, TRMT1, TRMT10A, TRMT10C, TRMT11, TRMT112, TRMT13, TRMT1L, TRMT2A, TRMT44, TRMT5, TRMT6, TRMT61B, TRMT9B,
TRMU, TRNAU1AP, TRNP1, TRNT1, TROAP, TRPC1, TRPC3, TRPC4, TRPC4AP, TRPC5, TRPC6, TRPC7, TRPM1, TRPM2, TRPM3, TRPM4, TRPM5, TRPM6, TRPM7, TRPM8, TRPS1, TRPT1, TRPV2, TRPV3, TRPV4,
TRPV6, TRUB2, TSACC, TSC1, TSC2, TSC22D1, TSC22D2, TSC22D3, TSC22D4, TSEN15, TSEN2, TSEN34, TSEN54, TSFM, TSG101, TSGA10, TSHR, TSHZ1, TSHZ2, TSHZ3, TSKU, TSLIG1, TSLIG2, TSLIG3B, TSLIG3C,
TSLP, TSN, TSNARE1, TSNAX, TSNAX-DISC1, TSNAXIP1, TSPAN1, TSPAN10, TSPAN12, TSPAN13, TSPAN14, TSPAN15, TSPAN17, TSPAN18, TSPAN2, TSPAN3, TSPAN31, TSPAN32, TSPAN33, TSPAN4, TSPAN5, TSPAN6, TSPAN8, TSPAN9, TSPEAR,
TSPO, TSPOAP1, TSPYL1, TSPYL2, TSPYL5, TSR1, TSR2, TSR3, TSSC4, TSSK3, TSSK6, TST, TSTD1, TSTD2, TSTD3P, TTBK1, TTBK2, TTC1, TTC12, TTC13, TTC16, TTC17, TTC19, TTC21A, TTC21B,
TTC22, TTC23, TTC23L, TTC28, TTC3, TTC31, TTC32, TTC36, TTC38, TTC39A, TTC39B, TTC39C, TTC4, TTC5, TTC6, TTC7A, TTC7B, TTC8, TTC9C, TTF1, TTF2, TTI1, TTI2, TTK, TTL,
TTLL1, TTLL10, TTLL12, TTLL13, TTLL3, TTLL4, TTLL5, TTLL6, TTLL7, TTLL9, TTPA, TTPAL, TTR, TTYH1, TTYH2, TTYH3, TUBA1A, TUBA1B, TUBA1C, TUBA4A, TUBA4B, TUBA8, TUBB, TUBB2A, TUBB2B,
TUBB3, TUBB4B, TUBB6, TUBD1, TUBE1, TUBG1, TUBG2, TUBGCP2, TUBGCP3, TUBGCP4, TUBGCP6, TUFM, TUFT1, TULP1, TULP3, TUNAR, TUSC1, TUSC2, TUSC3, TUT1, TUT4, TUT7, TVP23A, TVP23B, TWF1,
TWF2, TWIST1, TWIST2, TWNK, TWSG1, TXK, TXLNA, TXLNB, TXLNG, TXN2, TXNDC11, TXNDC12, TXNDC15, TXNDC16, TXNDC17, TXNDC5, TXNDC9, TXNIP, TXNL1, TXNL4A, TXNRD1, TXNRD2, TXNRD3, TYK2, TYMP,
TYMS, TYRO3, TYROBP, TYSND1, TYW1, TYW1B, TYW2, TYW3, TYW5, TZMP1, U2AF1L4, U2AF2, U2SURP, UACA, UAP1, UAP1L1, UBA1, UBA2, UBA3, UBA5, UBA52, UBA6, UBA7, UBAC1, UBAC2,
UBALD1, UBAP1, UBAP2, UBAP2L, UBASH3A, UBASH3B, UBB, UBC, UBE2A, UBE2B, UBE2C, UBE2D1, UBE2D2, UBE2D3, UBE2D4, UBE2E1, UBE2E2, UBE2E3, UBE2F, UBE2F-SCLY, UBE2G1, UBE2G2, UBE2H, UBE2I, UBE2J1,
UBE2J2, UBE2K, UBE2L3, UBE2L5, UBE2L6, UBE2M, UBE2N, UBE2O, UBE2Q1, UBE2Q2, UBE2R2, UBE2S, UBE2T, UBE2V1, UBE2V2, UBE2W, UBE2Z, UBE3A, UBE3B, UBE3C, UBE3D, UBE4A, UBE4B, UBFD1, UBIAD1,
UBL3, UBL4A, UBL5, UBL7, UBLCP1, UBN1, UBOX5, UBP1, UBQLN1, UBQLN4, UBR1, UBR2, UBR3, UBR4, UBR5, UBR7, UBTD1, UBTF, UBXN1, UBXN10, UBXN11, UBXN2A, UBXN2B, UBXN4, UBXN6,
UBXN7, UBXN8, UCHL3, UCHL5, UCK1, UCK2, UCKL1, UCN2, UCP2, UCP3, UEVLD, UFC1, UFD1, UFL1, UFM1, UFSP1, UGCG, UGDH, UGGT1, UGGT2, UGP2, UGT1A6, UGT2B7, UHMK1, UHRF1,
UHRF2, UIMC1, ULBP1, ULBP3, ULK2, ULK3, ULK4, UMAD1, UMODL1, UMPS, UNC119B, UNC13D, UNC45A, UNC50, UNC5A, UNC5B, UNC5C, UNC5CL, UNC5D, UNC79, UNC80, UNC93B1, UNG, UNK, UNKL,
UPB1, UPF1, UPF2, UPF3A, UPF3B, UPK1A, UPK2, UPK3A, UPK3B, UPK3BL1, UPP1, UPP2, UPRT, UQCC2, UQCC3, UQCC4, UQCC5, UQCC6, UQCR10, UQCRB, UQCRC2, UQCRH, UQCRQ, URB2, URGCP,
URGCP-MRPS24, URI1, URM1, UROC1, UROD, UROS, USB1, USE1, USF1, USF2, USF3, USH1C, USH1G, USHBP1, USO1, USP1, USP10, USP11, USP12, USP13, USP14, USP15, USP16, USP18, USP19,
USP2, USP20, USP21, USP22, USP24, USP25, USP27X, USP28, USP3, USP30, USP31, USP32, USP33, USP34, USP35, USP36, USP37, USP38, USP39, USP4, USP40, USP41P, USP42, USP43, USP44,
USP45, USP46, USP47, USP48, USP49, USP5, USP51, USP53, USP54, USP6, USP6NL, USP7, USP8, USP9X, USPL1, UST, UTP11, UTP15, UTP18, UTP20, UTP23, UTP25, UTP3, UTP4, UTP6,
UTRN, UTS2B, UTS2R, UVRAG, UVSSA, UXS1, VAC14, VAMP1, VAMP2, VAMP3, VAMP4, VAMP8, VANGL1, VANGL2, VAPA, VAPB, VARS1, VARS2, VASH1, VASH2, VASN, VASP, VAT1, VAT1L, VAV1,
VAV2, VAV3, VAX1, VAX2, VCAM1, VCAN, VCF1, VCF2, VCL, VCP, VCPIP1, VCPKMT, VDAC1, VDAC2, VDAC3, VDR, VEGFA, VEGFB, VEGFC, VENTX, VEPH1, VEZF1, VEZT, VGLL2, VGLL3,
VGLL4, VHL, VILL, VIM, VIP, VIPAS39, VIPR1, VIPR2, VIRMA, VKORC1, VLDLR, VMA12, VMA21, VMA22, VMAC, VMP1, VNN2, VOPP1, VPREB1, VPS11, VPS13A, VPS13B, VPS13C, VPS13D, VPS16,
VPS18, VPS25, VPS26A, VPS26B, VPS26C, VPS28, VPS29, VPS33B, VPS35, VPS35L, VPS36, VPS37A, VPS37B, VPS37C, VPS37D, VPS39, VPS45, VPS4A, VPS4B, VPS50, VPS51, VPS52, VPS53, VPS54, VPS72,
VPS9D1, VRK1, VRK2, VRK3, VRTN, VSIG10, VSIG10L, VSIG8, VSIR, VSNL1, VSTM2A, VSTM2B, VSTM5, VSX1, VSX2, VTA1, VTCN1, VTI1A, VTN, VWA1, VWA2, VWA3A, VWA3B, VWA5A, VWA5B1,
VWA5B2, VWA8, VWC2L, VWCE, VWDE, VWF, VXN, WAC, WARS1, WARS2, WAS, WASF1, WASF2, WASF3, WASHC2A, WASHC2C, WASHC3, WASHC4, WASHC5, WASL, WBP1, WBP1L, WBP2, WBP4, WDCP,
WDFY1, WDFY2, WDHD1, WDPCP, WDR1, WDR11, WDR12, WDR17, WDR18, WDR19, WDR20, WDR24, WDR25, WDR26, WDR27, WDR3, WDR31, WDR35, WDR36, WDR37, WDR38, WDR4, WDR41, WDR43, WDR44,
WDR45, WDR45B, WDR47, WDR48, WDR5, WDR53, WDR54, WDR55, WDR59, WDR5B, WDR6, WDR62, WDR64, WDR7, WDR70, WDR72, WDR73, WDR74, WDR75, WDR77, WDR81, WDR82, WDR83, WDR86, WDR87,
WDR89, WDR90, WDR91, WDR97, WDSUB1, WDTC1, WEE1, WEE2, WFDC2, WFDC3, WFIKKN1, WFS1, WHR1, WHRN, WIF1, WIPF1, WIPF2, WIPF3, WIPI1, WIPI2, WIZ, WLS, WNK1, WNK2, WNK4,
WNT1, WNT10A, WNT10B, WNT11, WNT2, WNT2B, WNT3, WNT3A, WNT4, WNT5A, WNT5B, WNT6, WNT7A, WNT7B, WNT9A, WNT9B, WRAP53, WRAP73, WRN, WRNIP1, WSB1, WSB2, WSCD1, WSCD2, WT1,
WTAP, WTIP, WWC1, WWC2, WWC3, WWOX, WWP1, WWP2, WWTR1, XBP1, XDH, XIAP, XK, XKR5, XKR6, XKR7, XKR9, XKRX, XPA, XPC, XPNPEP1, XPNPEP2, XPNPEP3, XPO1, XPO4,
XPO5, XPO6, XPO7, XPOT, XPR1, XRCC1, XRCC2, XRCC3, XRCC4, XRCC5, XRCC6, XRN1, XRN2, XRRA1, XTBD1, XXYLT1, XYLB, XYLT2, YAE1, YAF2, YAP1, YARS1, YARS2, YBEY, YBX1,
YBX2, YBX3, YES1, YIF1A, YIF1B, YIPF1, YIPF2, YIPF3, YIPF4, YIPF5, YIPF6, YIPF7, YJU2, YJU2B, YKT6, YLPM1, YME1L1, YOD1, YPEL1, YPEL2, YPEL3, YPEL5, YTHDC1, YTHDC2, YTHDF1,
YTHDF2, YTHDF3, YWHAB, YWHAE, YWHAG, YWHAH, YWHAQ, YWHAZ, YY1, YY1AP1, ZACN, ZAR1, ZAR1L, ZBBX, ZBED1, ZBED11, ZBED3, ZBED4, ZBED5, ZBED6, ZBED8, ZBED8L, ZBP1, ZBTB1, ZBTB10,
ZBTB11, ZBTB12, ZBTB14, ZBTB16, ZBTB17, ZBTB18, ZBTB20, ZBTB21, ZBTB22, ZBTB24, ZBTB25, ZBTB26, ZBTB32, ZBTB34, ZBTB35, ZBTB37, ZBTB38, ZBTB4, ZBTB40, ZBTB41, ZBTB44, ZBTB45, ZBTB46, ZBTB48, ZBTB5,
ZBTB6, ZBTB7A, ZBTB7B, ZBTB7C, ZBTB8A, ZBTB9, ZC2HC1C, ZC3H10, ZC3H11A, ZC3H11D, ZC3H12A, ZC3H12C, ZC3H13, ZC3H14, ZC3H15, ZC3H18, ZC3H3, ZC3H4, ZC3H6, ZC3H7A, ZC3H7B, ZC3HAV1, ZC3HAV1L, ZC3HC1, ZC4H2,
ZCCHC10, ZCCHC12, ZCCHC14, ZCCHC17, ZCCHC18, ZCCHC2, ZCCHC24, ZCCHC3, ZCCHC4, ZCCHC7, ZCCHC8, ZCCHC9, ZCRB1, ZCWPW1, ZCWPW2, ZDHHC1, ZDHHC11, ZDHHC11B, ZDHHC12, ZDHHC13, ZDHHC14, ZDHHC16, ZDHHC17, ZDHHC18, ZDHHC2,
ZDHHC20, ZDHHC21, ZDHHC22, ZDHHC23, ZDHHC24, ZDHHC4, ZDHHC5, ZDHHC6, ZDHHC7, ZDHHC8, ZDHHC9, ZEB1, ZEB2, ZER1, ZFAND1, ZFAND2A, ZFAND2B, ZFAND3, ZFAND4, ZFAND5, ZFAND6, ZFAT, ZFC3H1, ZFHX2, ZFHX3,
ZFHX4, ZFP1, ZFP14, ZFP2, ZFP28, ZFP3, ZFP30, ZFP36, ZFP36L1, ZFP36L2, ZFP37, ZFP41, ZFP57, ZFP62, ZFP64, ZFP69, ZFP69B, ZFP82, ZFP90, ZFP91, ZFP91-CNTF, ZFPL1, ZFPM1, ZFPM2, ZFR,
ZFTA, ZFTRAF1, ZFX, ZFYVE1, ZFYVE16, ZFYVE19, ZFYVE21, ZFYVE26, ZFYVE27, ZFYVE28, ZFYVE9, ZG16B, ZGPAT, ZGRF1, ZHX1, ZHX1-C8orf76, ZHX2, ZHX3, ZIC1, ZIC2, ZIC4, ZKSCAN1, ZKSCAN2, ZKSCAN3, ZKSCAN4,
ZKSCAN5, ZKSCAN7, ZKSCAN8, ZMAT1, ZMAT2, ZMAT3, ZMAT4, ZMAT5, ZMIZ1, ZMIZ2, ZMPSTE24, ZMYM1, ZMYM2, ZMYM3, ZMYM4, ZMYM5, ZMYM6, ZMYND10, ZMYND11, ZMYND12, ZMYND15, ZMYND19, ZMYND8, ZNF10, ZNF100,
ZNF101, ZNF106, ZNF107, ZNF114, ZNF117, ZNF12, ZNF121, ZNF132, ZNF134, ZNF135, ZNF136, ZNF138, ZNF14, ZNF140, ZNF141, ZNF142, ZNF143, ZNF148, ZNF155, ZNF16, ZNF160, ZNF165, ZNF169, ZNF174, ZNF175,
ZNF177, ZNF18, ZNF180, ZNF181, ZNF182, ZNF184, ZNF185, ZNF189, ZNF19, ZNF195, ZNF197, ZNF20, ZNF200, ZNF202, ZNF205, ZNF207, ZNF211, ZNF212, ZNF213, ZNF214, ZNF215, ZNF217, ZNF219, ZNF221, ZNF223,
ZNF224, ZNF225, ZNF226, ZNF227, ZNF229, ZNF23, ZNF230, ZNF232, ZNF233, ZNF234, ZNF236, ZNF239, ZNF24, ZNF248, ZNF25, ZNF250, ZNF251, ZNF253, ZNF256, ZNF26, ZNF264, ZNF266, ZNF267, ZNF268, ZNF273,
ZNF274, ZNF275, ZNF276, ZNF277, ZNF280B, ZNF280C, ZNF280D, ZNF281, ZNF282, ZNF283, ZNF284, ZNF285, ZNF286A, ZNF286B, ZNF287, ZNF292, ZNF3, ZNF30, ZNF302, ZNF317, ZNF318, ZNF319, ZNF320, ZNF321P, ZNF322,
ZNF324B, ZNF326, ZNF329, ZNF331, ZNF333, ZNF334, ZNF335, ZNF337, ZNF33A, ZNF33B, ZNF34, ZNF343, ZNF345, ZNF346, ZNF35, ZNF350, ZNF354A, ZNF354B, ZNF358, ZNF362, ZNF365, ZNF367, ZNF37A, ZNF383, ZNF384,
ZNF385A, ZNF385B, ZNF385C, ZNF385D, ZNF391, ZNF394, ZNF395, ZNF396, ZNF397, ZNF398, ZNF407, ZNF408, ZNF41, ZNF410, ZNF414, ZNF417, ZNF418, ZNF419, ZNF420, ZNF423, ZNF425, ZNF426, ZNF428, ZNF430, ZNF432,
ZNF433, ZNF436, ZNF438, ZNF44, ZNF443, ZNF444, ZNF445, ZNF446, ZNF449, ZNF45, ZNF451, ZNF454, ZNF460, ZNF461, ZNF462, ZNF467, ZNF471, ZNF473, ZNF48, ZNF484, ZNF485, ZNF487, ZNF488, ZNF490, ZNF491,
ZNF493, ZNF496, ZNF497, ZNF500, ZNF501, ZNF503, ZNF506, ZNF507, ZNF511, ZNF511-PRAP1, ZNF512, ZNF512B, ZNF513, ZNF514, ZNF516, ZNF517, ZNF518A, ZNF518B, ZNF519, ZNF521, ZNF524, ZNF526, ZNF527, ZNF528, ZNF529,
ZNF532, ZNF540, ZNF543, ZNF544, ZNF546, ZNF547, ZNF548, ZNF552, ZNF554, ZNF555, ZNF557, ZNF558, ZNF559, ZNF560, ZNF562, ZNF563, ZNF564, ZNF566, ZNF567, ZNF568, ZNF569, ZNF57, ZNF570, ZNF571, ZNF572,
ZNF573, ZNF574, ZNF575, ZNF576, ZNF577, ZNF579, ZNF580, ZNF581, ZNF583, ZNF584, ZNF585A, ZNF585B, ZNF586, ZNF587B, ZNF589, ZNF592, ZNF593, ZNF594, ZNF595, ZNF598, ZNF599, ZNF600, ZNF605, ZNF606, ZNF607,
ZNF608, ZNF609, ZNF611, ZNF616, ZNF618, ZNF620, ZNF621, ZNF622, ZNF623, ZNF624, ZNF625, ZNF625-ZNF20, ZNF627, ZNF628, ZNF629, ZNF638, ZNF639, ZNF641, ZNF644, ZNF646, ZNF652, ZNF653, ZNF654, ZNF655, ZNF660,
ZNF664, ZNF667, ZNF668, ZNF669, ZNF670, ZNF670-ZNF695, ZNF671, ZNF672, ZNF674, ZNF675, ZNF677, ZNF682, ZNF683, ZNF689, ZNF692, ZNF695, ZNF696, ZNF697, ZNF7, ZNF70, ZNF700, ZNF701, ZNF703, ZNF704, ZNF706,
ZNF708, ZNF709, ZNF71, ZNF710, ZNF711, ZNF717, ZNF721, ZNF724, ZNF732, ZNF736, ZNF74, ZNF740, ZNF746, ZNF749, ZNF750, ZNF75A, ZNF75D, ZNF76, ZNF761, ZNF763, ZNF764, ZNF765, ZNF766, ZNF768, ZNF77,
ZNF770, ZNF771, ZNF772, ZNF774, ZNF775, ZNF778, ZNF780A, ZNF781, ZNF782, ZNF783, ZNF784, ZNF785, ZNF786, ZNF787, ZNF789, ZNF79, ZNF790, ZNF791, ZNF792, ZNF793, ZNF799, ZNF8, ZNF805, ZNF808, ZNF81,
ZNF816, ZNF821, ZNF823, ZNF827, ZNF829, ZNF83, ZNF830, ZNF835, ZNF839, ZNF84, ZNF841, ZNF843, ZNF844, ZNF846, ZNF850, ZNF852, ZNF853, ZNF860, ZNF862, ZNF865, ZNF875, ZNF878, ZNF879, ZNF888, ZNF891,
ZNFX1, ZNG1C, ZNG1E, ZNHIT1, ZNHIT2, ZNHIT3, ZNHIT6, ZNRD2, ZNRF1, ZNRF2, ZNRF3, ZP1, ZPLD1, ZRANB2, ZRANB3, ZSCAN1, ZSCAN10, ZSCAN12, ZSCAN2, ZSCAN20, ZSCAN21, ZSCAN25, ZSCAN26, ZSCAN29, ZSCAN30,
ZSCAN31, ZSCAN32, ZSCAN5A, ZSCAN9, ZSWIM1, ZSWIM3, ZSWIM4, ZSWIM6, ZSWIM7, ZSWIM8, ZSWIM9, ZW10, ZWILCH, ZXDC, ZYG11A, ZYX, ZZEF1, ZZZ3
